# Peritonitis

Organism: Homo sapiens
Source: Enrichr library Jensen DISEASES
Set type: genes associated with a disease
Resource: http://diseases.jensenlab.org/

Genes (32):
- ALB (albumin)
- ATP12A (ATPase H+/K+ transporting non-gastric alpha2 subunit)
- ATP4A (ATPase H+/K+ transporting subunit alpha)
- B2M (beta-2-microglobulin)
- BCKDHA (branched chain keto acid dehydrogenase E1 subunit alpha)
- CASP1 (caspase 1)
- CCL2 (C-C motif chemokine ligand 2)
- CCL3 (C-C motif chemokine ligand 3)
- CD4 (CD4 molecule)
- CRP (C-reactive protein)
- CRPPA (CDP-L-ribitol pyrophosphorylase A)
- CXCL8 (C-X-C motif chemokine ligand 8)
- F2 (coagulation factor II, thrombin)
- HMGB1 (high mobility group box 1)
- ICAM1 (intercellular adhesion molecule 1)
- IL10 (interleukin 10)
- IL1B (interleukin 1 beta)
- IL6 (interleukin 6)
- ITGAM (integrin subunit alpha M)
- LBP (lipopolysaccharide binding protein)
- MEFV (MEFV innate immunity regulator, pyrin)
- MPO (myeloperoxidase)
- MYD88 (MYD88 innate immune signal transduction adaptor)
- NLRC4 (NLR family CARD domain containing 4)
- NLRP3 (NLR family pyrin domain containing 3)
- SELE (selectin E)
- SELL (selectin L)
- TGFB1 (transforming growth factor beta 1)
- TLR2 (toll like receptor 2)
- TLR4 (toll like receptor 4)
- TNF (tumor necrosis factor)
- USF2 (upstream transcription factor 2, c-fos interacting)
